Tactile Amnesia
Homo sapiens, Harmonizome dataset DisGeNET Gene-Phenotype Associations

Link: https://www.disgenet.org/browser/0/1/0/C0750906
Set type: phenotype
Association: gene-phenotype associations curated from genetic association studies
Measurement: genetic association by data aggregation from genome-wide association and other genetic association studies

Genes (17):
APP AVP CSF2 GNAI1 GNAI3 GRP HRH3 IL1A IL2 IL6 NGF PDYN POMC PREP SIGMAR1 TAC1 TRH
